sno(s)RNA processing
Saccharomyces cerevisiae S288C, Gene Ontology annotations

Any process involved in the conversion of a primary snoRNA family RNA transcript into a mature snoRNA (eukaryota) or sRNA (archaea).

Identifier: GO:0043144
Parent terms: is a RNA processing; is a sno(s)RNA metabolic process
Child terms with annotated genes: intronic snoRNA processing (10); sno(s)RNA 3'-end processing (28); snoRNA splicing (4); box C/D sno(s)RNA processing (17); box H/ACA sno(s)RNA processing (2)
Aspect: biological process
Evidence codes: IGI genetic interaction; IMP mutant phenotype

Genes annotated directly (2):
- RAT1 (ssRNA exonuclease RAT1): involved in, IGI with XRN1 PMID:9488433; IMP PMID:9488433
- XRN1 (chromatin-binding exonuclease XRN1): involved in, IGI with RAT1 PMID:9488433

Further genes annotated to more specific terms (42):
CBF5, CTR9, CWC24, LRP1, MTR3, MTR4, NAB3, NOP1, NOP56, NOP58, NRD1, PAF1, PAP1, PAP2, POP1, POP3, POP4, POP5, POP6, POP7, POP8, PRP2, PRP4, PTI1, PXR1,
REF2, RNT1, RPP1, RPR1, RPR2, RRP4, RRP40, RRP46, RRP6, RTF1, SEN1, SKI6, SNU13, SWD2, TRF5, YMR265C, YSH1
